# autosomal recessive nonsyndromic deafness 125

Organism: Xenopus laevis
Source: Alliance of Genome Resources disease annotations
Evidence codes: IEA electronic annotation

An autosomal recessive nonsyndromic deafness characterized by congenital nonsyndromic sensorineural hearing loss hat has material basis in homozygous mutation in the GAS2 gene on chromosome 11p14.

Associated genes (2):
- gas2.S (growth arrest specific 2 S homeolog): implicated via orthology, IEA based on GAS2 (Hsa)
- gas2.L (growth arrest specific 2 L homeolog): implicated via orthology, IEA based on GAS2 (Hsa)

Identifier: DOID:0061124
Synonyms: autosomal recessive deafness 125; DFNB125; HEARING LOSS, AUTOSOMAL RECESSIVE 125
Parent terms: is a autosomal recessive nonsyndromic deafness
